Organism: Homo sapiens
Source: Probes & Drugs

Targets (6):
- KDM4E (lysine demethylase 4E): biochemical pActivity 4.45
- RAD52 (RAD52 DNA repair protein): biochemical pActivity 5.83
- REP: biochemical pActivity 7.4
- MAPT (microtubule associated protein tau): biochemical pActivity 4.55
- GFER (growth factor, augmenter of liver regeneration): biochemical pActivity 5.35
- GAA (alpha glucosidase): biochemical pActivity 5.6

Compound: PD226700
